Disease: homocystinuria
Species: Danio rerio
Database: Alliance of Genome Resources disease annotations
Description: An amino acid metabolic disorder that involves an accumulation of homocysteine in the serum and an increased excretion of homocysteine in the urine.
Identifier: DOID:9263
Synonyms: CBS Deficiencies; CBS Deficiency; CBS-RELATED CONDITION; CLASSIC HOMOCYSTINURIA; Cystathionine Beta Synthase Deficiency; Cystathionine beta Synthase Deficiency Disease
Parent terms: is a connective tissue disease; is a Metabolic Brain Diseases, Inborn; is a amino acid metabolic disorder; is a hyperhomocysteinemia
Child terms with annotated genes: Methylmalonic Aciduria and Homocystinuria (9); Homocystinuria-Megaloblastic Anemia (1)
Evidence codes: IEA electronic annotation

Associated genes (8):
- mthfr (methylenetetrahydrofolate reductase (NAD(P)H)): implicated via orthology, IEA based on MTHFR (Hsa)
- cthl (cystathionase (cystathionine gamma-lyase), like): implicated via orthology, IEA based on Cth (Dme)
- cbsa (cystathionine beta-synthase a): implicated via orthology, IEA based on CBS (Hsa), CYS4 (Sce), Cbs (Dme), Cbs (Mmu)
- mmadhcb (metabolism of cobalamin associated Db): implicated via orthology, IEA based on MMADHC (Hsa)
- thap11 (THAP domain containing 11): implicated via orthology, IEA based on THAP11 (Hsa)
- mmadhca (metabolism of cobalamin associated Da): implicated via orthology, IEA based on MMADHC (Hsa)
- mtrr (5-methyltetrahydrofolate-homocysteine methyltransferase reductase): implicated via orthology, IEA based on MTRR (Hsa)
- cbsb (cystathionine beta-synthase b): implicated via orthology, IEA based on CBS (Hsa), CYS4 (Sce), Cbs (Dme), Cbs (Mmu)

Further genes annotated to more specific terms (6):
- prdx1 (peroxiredoxin 1)
- mmachc (metabolism of cobalamin associated C)
- mtr (5-methyltetrahydrofolate-homocysteine methyltransferase)
- lmbrd1 (LMBR1 domain containing 1)
- hcfc1a (host cell factor C1a)
- hcfc1b (host cell factor C1b)
